microRNA set: CUGGUGU
Species: Arabidopsis thaliana
Database: miEAA, miRBase Seed family mature

microRNAs (1):
- ath-miR869.2
